Organism: Drosophila melanogaster
Source: Gene Ontology annotations
Aspect: cellular component
Evidence codes: IBA biological aspect of ancestor; IDA direct assay; IEA electronic annotation

Genes annotated directly (4):
- gus (gustavus): part of, IDA PMID:20123973
- Roc2 (Regulator of cullins 2): part of, IDA PMID:15331761; IDA PMID:18698375; IBA; IEA
- Cul5 (Cullin 5): part of, IDA PMID:18698375; IDA PMID:20123973; IBA
- EloB (Elongin B): part of, IBA

GO term: Cul5-RING ubiquitin ligase complex
A ubiquitin ligase complex in which a cullin from the Cul5 subfamily and a RING domain protein form the catalytic core; substrate specificity is conferred by an elongin-BC adaptor and a SOCS/BC box protein.
Identifier: GO:0031466
Synonyms: CDL5 complex; CRL5 complex; cullin-RING ligase 5
Parent terms: is a cullin-RING ubiquitin ligase complex
